Organism: Mus musculus (genes given as human orthologs)
Source: Harmonizome dataset MPO Gene-Phenotype Associations
Set type: phenotype
Association: gene-phenotype associations from phenotyping studies of knockout mice
Measurement: association by various assays depending on phenotype

Genes (24):
APAF1, BMPER, CHRD, FKBP8, FOXC2, LASP1, LMX1A, LRP6, NKX3-2, NOG, PAX1, PDGFC, PKD1, RAB23, RAI1, SUZ12, TBX6, TBXT, TGFB2, TRAF4, TRPM6, TULP3, TWSG1, VANGL2

Set: abnormal vertebral arch development
anomalous formation of the posterior projection from the body of a vertebra that encloses the vertebral foramen (Mammalian Phenotype Ontology, MP_0005226)
Link: http://www.informatics.jax.org/searches/Phat.cgi?id=MP:0005226
